# retina vasculature development in camera-type eye (GO:0061298)

Organism: Mus musculus
Source: miEAA, GO Annotations indirect mature

microRNAs (32):
mmu-miR-107-3p mmu-miR-19a-3p mmu-miR-20b-5p mmu-miR-362-5p mmu-miR-5101 mmu-miR-184-3p mmu-miR-93-5p mmu-miR-144-3p mmu-miR-219a-5p mmu-miR-199a-5p mmu-miR-17-3p mmu-miR-200a-3p mmu-miR-101b-3p mmu-miR-149-5p mmu-miR-29b-2-5p mmu-miR-370-3p mmu-miR-503-5p mmu-miR-129-5p mmu-miR-223-3p mmu-let-7b-5p mmu-miR-130b-3p mmu-miR-340-5p mmu-miR-181b-5p mmu-miR-20a-5p mmu-miR-106a-5p
mmu-miR-101a-3p mmu-miR-29b-1-5p mmu-miR-31-5p mmu-miR-150-5p mmu-miR-210-3p mmu-miR-17-5p mmu-miR-29a-3p
